Compound: PD168776
Species: Homo sapiens
Database: Probes & Drugs

Targets (4):
- CTSL (cathepsin L): biochemical pActivity 5.86
- REP: biochemical pActivity 6.34
- CTSK (cathepsin K): biochemical pActivity 8.19
- CAPN1 (calpain 1): biochemical pActivity 4.78
